# thymine transport

Organism: Bos taurus
Source: Gene Ontology annotations
Aspect: biological process
Evidence codes: IEA electronic annotation

The directed movement of thymine, 5-methyluracil, into, out of or within a cell, or between cells, by means of some agent such as a transporter or pore.

Genes annotated directly (2):
- SLC29A2 (solute carrier family 29 member 2): involved in, IEA
- SLC29A1 (solute carrier family 29 member 1): involved in, IEA

Identifier: GO:0035364
Synonyms: 5-methyluracil transport; thymine transmembrane transport
Parent terms: is a pyrimidine nucleobase transport
